# 19505326-SuppTable3

Organism: Homo sapiens
Source: Harmonizome dataset GeneSigDB Published Gene Signatures
Set type: PubMedID
Association: gene-PubMedID associations by PubMedID of publication reporting gene signature
Measurement: association by data aggregation

Genes (1878):
IFTAP, PFKP, SIRT5, XIST, TIMP2, SEMA3E, MCM5, ATF3, C6orf62, TRAM1L1, CYBRD1, WDR4, FLNA, IDH3G, SLC25A21, KIFAP3, PFDN4, GCDH, ETFDH, ELOVL4, ADGRG6, BPNT2, CDCA5, SLC10A4, TXNRD1,
CD99, FTL, CLCC1, ATOSA, EIF4A1, TMEM168, TSC22D1, PARP6, HCST, TAX1BP3, SEMA3C, CREB3L2, SNHG32, PPT2, PCDH7, ENO3, IRAK1, RPS19, PCSK5, XAGE3, UBIAD1, DKK2, RALBP1, RBM15B, MYL5,
PIR, GUK1, AGPS, BCL6, ANTXR1, KLF4, FGF18, EIF2S3, SLC25A27, PDHB, TBC1D5, PHTF2, NEK11, ANKRD17, KCTD15, ALKBH6, IFI30, TJP2, SP2, SLIRP, TNFRSF19, EEF1E1, DBI, H3-3B, UROS,
TUBB, NOMO1, MBNL1, CCNB2, E2F8, CRACR2B, SLC27A3, MDH1B, LGALS3, APEH, TSPAN13, CYP51A1, EHD1, AQP3, ANAPC7, CNN1, PEX10, EDNRA, CNTNAP3, CDS1, ZNF33B, ANK2, RGMB, ZNF20, ZMAT1,
ADPRM, FOXA1, FADS3, IGSF3, LAGE3, TMTC2, TNFSF13, TNS3, FLRT3, BUD23, PRPF8, TMT1B, JAG1, NFE2L2, MKLN1, ECHS1, CEP55, ZNF605, IFNLR1, SLC6A8, TIA1, DLG5, ATG5, PLK2, UHRF1,
CAB39L, ARHGAP5, NOVA1, PAFAH2, GCAT, SLC25A53, IMMT, NELFA, SORL1, LARS2, POLA2, ARF3, OTUD1, C5AR1, MSN, MAP9, LGALS8, ZNF74, ACOT8, CPT1A, IQCH, KPNA2, HASPIN, IFIT5, PRMT6,
TRAPPC1, SNORA24, SMC1A, RNASEH2A, MRPS28, RARA, MYBL2, KLHDC4, FAS, PSME2, NFATC1, PSMD7, RAP2A, CDKN2C, SHOX2, NAP1L5, BBS10, C1orf115, LEPROT, HPGD, LAP3, GRPEL1, MPC2, SUMF1, CFHR1,
MCM7, F2R, PLP2, JPT1, E2F7, CLDN11, TBCD, CKAP4, MCM6, MLLT3, MTURN, CBX7, SERPINI1, HSPA2, ROBO3, UBE2D2, CCNL1, NIPBL, TBL1XR1, SPP1, CRBN, MAPKAP1, LIN28B, NQO1, ACTN3,
GSTA4, PDK1, PCDHB16, MXD1, TBC1D12, COL4A1, TAF5, BTG1, FIRRM, WDSUB1, LINC02875, HEY1, PDE11A, MSMO1, NFKBIZ, DNM3, MANEA, C14orf132, RAB31, NR2F6, ZNF571, PALLD, CALD1, RHBDD3, KCNMB4,
PKP2, CENPU, PTEN, ATM, KCNG1, LRRN3, TK2, RAB28, PDGFC, SIGIRR, RNF150, CYB5B, CEP126, PIMREG, EDEM2, EIF4EBP1, MSRB1, TDRKH, NBEAL1, RPLP0, SEC23B, CSTF3, RBX1, MCM10, SQOR,
GPR19, RARB, ETFA, HHEX, TPI1, CHKB, LTO1, COBLL1, PDSS1, GSR, FSTL5, CITED2, PCMTD1, STUB1, PCBD2, SNX16, SCFD2, SNHG5, URB1-DT, CUL5, GALNT13, ZNF614, ATP6V1D, XRCC6, GKAP1,
GLUL, LIFR, TDO2, CREG1, LZTFL1, SANBR, IL17RD, MYCBP, PHLDB2, LRRFIP1, CCDC178, PMAIP1, CYB5R3, HEBP1, DLG1, CCNB1, TGFA, MMAA, ITGA6, RAD50, SMAD3, HERPUD2, CDON, PTP4A1, FAM53A,
DCBLD2, PSMA4, CD36, CXADR, FANCD2, REEP5, FAM219B, GTSE1, MLH3, STAU2, RFC1, KDELR2, PEX13, CD74, POFUT4, APOE, RECK, DNAAF4, UBE2G1, CAV1, RPL10, RAD54L, ANXA6, MRPL52, ARHGAP24,
KIF1B, CLN3, PTX3, NHSL1, RTN2, PPP2R1B, DGAT2, ADAMTS20, GOLGA1, TNS1, PLXNA3, RGS2, ACSS2, STIL, TALDO1, TMEM35A, THRB, PTPN2, CASP1, RBM14, COQ2, C1orf21, CLPX, COPB2, CLDN23,
RAD51B, SORCS2, PTRH2, AIG1, MTF2, SRD5A1, USP40, APH1B, SEC14L1, H19, SAMD13, HMGCR, MGAT4C, ODAM, HLA-E, KIF20A, CITED1, TMEM106B, NMT1, DSP, PLAA, TLK2, RSPRY1, POLR2L, NCBP3,
CHST11, SH3BGRL3, FRMD3, ALAS1, DHCR24, SYDE2, ATP6V1A, AGA, FAM89A, EIF2A, EGFR, COL21A1, H1-0, DDX10, TIMM17A, PPP4R3B, CEBPD, TFDP1, ERBB3, NFYA, HACD1, PSMD13, ADCY1, SCHIP1, MRPS22,
IL15, H2BC12, DDR1, PHLDA1, PCDH10, PBK, PHTF1, QDPR, RPL37, HIVEP3, AMZ2, NEXN, POLD4, SUPV3L1, FBXO16, F2RL2, RNF170, ZNF557, HMGA2, GRB10, TDRD3, HOXD10, LZIC, LDOC1, LIG1,
COL6A2, TMEM171, RTN1, STC1, EGR2, HS6ST2, ZNF395, CPEB1, NCOA7, LRFN5, SKIL, FOSL1, BLOC1S4, SLC44A1, HTR1F, CDO1, HERC5, CFAP46, NGRN, FGFR3, SLC35G6, PTPN21, PCSK6, FNDC5, GP1BA,
AURKAIP1, ARPC3, MME, KRTAP4-7, ZNF226, SIRT2, TLE4, DIAPH2, HOXB2, CAND2, IDE, CSRP2, TAFAZZIN, PLSCR1, NDNF, FASN, SCML1, TLE3, SOD1, PPP3CA, NDUFC1, LPXN, BPGM, LMOD1, MAPK10,
LUC7L, PERP, MPP1, BCLAF1, XBP1, NSDHL, IL10RB, CD226, ZNF260, RAD18, TENT5C, ATOX1, SVIL, ATP2B4, GTPBP4, RADX, EPC1, MT2A, ERN1, FBN2, VIRMA, CSPG5, SLIT2, SPATA7, CDC42,
NDUFB6, LTAP1, RRM2, GPI, PLXDC1, KPNA1, UTRN, EEIG2, MOSMO, PACSIN2, ATP6V1E2, ATP5MC3, GLRX, CFL2, E2F1, EPB41L4A, SNRPA1, ZBTB41, ZNF423, KCNJ2, MTRF1, ANTXR2, UQCRQ, ARMC8, HSP90AA1,
CTSB, C1orf53, ACLY, TM4SF18, NPFFR2, FOXK2, CSTA, TIMELESS, PPP4C, FHL1, ZNF555, ANKRD13C-DT, PLEKHA3, CD99L2, ENOSF1, HTRA1, ATP5PF, HMCES, ANKRD13A, COA1, RSL1D1, EOLA2, MCOLN2, RCOR3, GSS,
GBF1, HS6ST3, MICB, NPM1, AP1G1, LIPT1, MAN1B1, MDFIC, ANXA4, SP1, TOMM40, PBXIP1, H1-10, ZNF287, HMCN1, CASP10, ZNF347, BCCIP, PPP1R9A, FGFR1, ZNF146, GUCY1A1, EXT2, MAP3K5, MORC4,
EIF1, KIAA0232, ALYREF, BIRC5, SLC9A6, BNIP3, CTBS, SOX9, RPL28, TPM1, TSPAN7, SEC24A, AHI1, NR1D2, INTS6L, KIF4A, MED6, GPR160, PPP1R36, PCNA, TOPBP1, RBM41, S100A10, NRG1, H2BC5,
CD320, SLC7A1, CXorf38, ZNF273, CNFN, PHF20, SEM1, PIK3R3, ARID2, GSTM4, DNM1L, ASPM, CGGBP1, IRF2BP2, TRIB1, ECT2, NOMO3, NR0B1, SMIM7, HDDC3, DSC2, BTG2, E2F5, DHFR, SPCS2,
ARRDC4, ABCB6, EIF2B3, DMAC1, CRISPLD1, IDH3B, CADPS2, JAGN1, CHURC1, RPA1, ZNF285, RICTOR, DIAPH3, SLC37A4, MRPL35, CHEK1, IDI1, KLF13, SNHG20, RGS16, PITX2, CEBPG, INAVA, TBC1D14, EXOSC9,
PTCRA, RAB6B, GSN, ZNF691, RLIG1, GUCY1B1, ITGB1BP1, GRK3, PLAGL1, GALNT2, FIGNL1, SERPINA3, EIF2S2, ADGRL2, PCDHA9, SMC4, GGCX, ACTA2, SOX8, LGR5, GADD45B, WWTR1, CFAP300, RECQL4, IDI2,
ZNF567, CLGN, LCT, VPS28, PDHX, RTTN, IL13RA2, CERS2, SNHG7, SETD6, B4GALT6, ALDOA, ELL, DLD, VBP1, MARCKS, FOXM1, MMP1, SHROOM3, ZNF25, FDPS, PSMB6, PAICS, RANBP2, MTBP,
HOXA9, GARNL3, ACTN1, PDHA1, PDGFRA, KLF6, MYLIP, SUCLA2, FBXL5, TSPAN8, ME1, CCR1, CFL1, GTF3C3, DEPDC1B, CTSV, TPBG, PSMB2, OCLN, NICN1, WBP11, GPR161, TRMT10A, CALCOCO2, PCLAF,
GALE, PTGFRN, ZFP64, VAMP8, IFT74, SLC25A35, PPM1K, RRM1, PLSCR4, NUP93, GPR137B, RNF4, ANKH, NCOA3, HLCS, HPRT1, HLA-DRB1, CCNQ, RRBP1, MRFAP1, TSPAN12, GABPB2, MSANTD4, SPX, UROD,
CBFA2T2, ANKRD22, RPUSD3, DUT, KRT10-AS1, ZNF721, DBNDD2, TRAM1, LRIG3, IGFBP3, EIF4B, RBCK1, ABCC4, MRPL39, PFKL, TCEAL3, SH3BP5, KERA, RPS18, SDHA, HTATIP2, INTS6, HIRIP3, CHID1, PPP2R5C,
ESPL1, PABIR2, LRRC8B, FYRD1, TGFBR2, CFHR2, PDLIM1, ZNF585A, TMEM128, ELOVL6, RTL10, POLE2, CD55, WDHD1, EVC, TNFAIP8, GALNT1, FOSB, SEMA6D, CCR5, MYC, ODAD4, PEG10, XPNPEP1, LYAR,
ING3, TMEM267, PKP4, HS2ST1, COQ3, GINS2, GRK5, CECR7, FAHD2A, PRMT3, SMPD1, TPP2, DLEU2L, COX6B1, CAPZA1, CDH2, HGF, GLIPR1, PTGER4, RPLP1, TRMT13, AP4B1, FUCA1, ANXA2, BOLA3,
CNNM1, NUP210L, PFN1, MPPE1, AKR1C2, ACAA2, MCOLN3, SLBP, KLRG1, HP1BP3, ALDH1A1, PSMB1, SDHC, SLC20A2, CREM, HOXA2, CDK5RAP1, TMEM237, MAGED2, LEPR, SIAE, RPL15, GGPS1, MKRN1, CTNNAL1,
AGBL2, GDF15, NDUFB8, POLR1G, ALPG, FDFT1, PRKCI, ITGAV, BICD1, SPATA6, MACIR, ACAT2, C2orf15, MTUS1, SFT2D3, GLCCI1, LRRC49, NTAN1, RANBP1, UBE3C, AK2, NOP53, ZNF84, LGR4, EHD4,
BCAP31, IFI44L, RPL13A, PPFIA2, CANX, CENPK, CNP, ZNF449, DZANK1, LUC7L2, TMEM50A, NF2, DHDDS, LDB1, C1D, COL11A1, NUSAP1, PDIK1L, FKBP11, PSMB9, BMP5, URI1, SMARCA4, BRINP3, UBE2I,
KIF2C, RPL32, BUB1, FAM241A, NRDC, BUD13, LIMD1, CDC6, ARHGEF9, FANCF, BST2, CYP4V2, BBS7, CRIM1, ALCAM, TMEM266, KMT2A, FRMD4A, LPIN1, KISS1R, NRF1, SENP6, COL13A1, DOK4, PRKDC,
NDUFA9, CCDC47, ZDHHC21, PLAT, DLEU2, DBP, RPS23, EMP1, ZSWIM2, PSMC4, MRPS15, TFDP2, ARHGEF6, SYNGR3, ING1, GFM1, NIPA1, ZWINT, LOX, ATP5PO, EEF1A1, PCYT2, CTSO, IDS, DHRS7,
SCP2, TYRP1, TTC17, AFTPH, MTAP, H2AX, ARL10, EMD, LRRC40, WDR45, NEGR1, ATN1, EHBP1L1, ZNF267, ADGRL3, LAMA2, CHRNA3, EPHA3, STX18, RPL39L, NOMO2, TSR1, MUC15, PDCD6IP, MAP1LC3A,
FZD3, BCL11A, AZI2, SERPINF1, CASP6, PRKCSH, BRCC3, PPM1H, SLC7A5, HAT1, PROSER2, TTN, DET1, EMC7, BOLA2, PJVK, HAS3, TCEA1, CDCA7, HSPA14, PPARD, ZFAND3, INSIG1, SLC39A6, TRIB2,
PAPOLA, GDI1, SOX4, TMEM129, H2AJ, TCEA2, CCDC28B, SLF1, TM7SF3, ACSM3, ARHGAP29, SLC25A13, CFD, RAB27A, CNOT4, CRIPAK, STAT4, CCNF, RNH1, DDX19A, F2RL1, EPS15L1, DOCK5, UNC119, CTSK,
ZNF277, TBC1D4, CTR9, TSC22D3, HCFC2, DHRS4-AS1, AKR7A2, FJX1, IFT88, BUB1B, RALGPS2, TOMM20, PIK3AP1, SSRP1, ZPLD1, SUCLG1, SLFN11, CHMP2B, FAM107A, MMP10, ATP8A1, MT1G, POLR3E, BAMBI, CKAP2L,
ALG3, MYEF2, DTD2, SHCBP1, PRC1, NETO2, ENDOG, ADAMTS10, HAPLN1, ASPH, BCL10, OCEL1, COL6A1, HOXD11, TMEM68, NUPR1, PLAC1, ZNF239, DENND11, ZNF365, SLC16A9, FUNDC2, UST, SIX1, GATAD1,
HSD17B4, ADAM21, ADD1, POLR3H, EML4, ASMTL, PXYLP1, GIMAP2, PPP3R1, RFC3, NPAS2, TBC1D22A, HPS5, AS3MT, ACTR3, PEX3, ACO2, DNAJA2, FOS, LRRFIP2, ATP5MF, MAL2, SKP2, TNRC6C, PRKCA,
AUTS2, SYNE3, ARMCX3, NUB1, FH, PRXL2A, EFNA5, PSD3, CCT7, APOBEC3B, PAX9, RGS10, COLGALT2, CCNA2, PRDX4, DDB2, PRSS16, EPHA7, NAA38, TPM2, NDUFB3, PTPDC1, SLC1A1, ATG3, STYK1,
FLRT2, MEF2C, TPP1, KLHL7, ERG28, EXOC5, SGCB, SLC27A6, S100A2, PDCD2, RPS11, CAPZB, JUN, VPS33B, POSTN, CD160, MOXD1, MCF2, ACACA, VAMP4, MMP3, UBE2U, CYP39A1, MTM1, FDCSP,
SUB1, B4GALT5, SGCE, TENT5A, MTCL1, GAST, COX7A2L, HIVEP2, PARD3, SLC2A12, RIOX2, RAB29, YES1, VANGL1, OGFRL1, EPB41, SLC26A7, ANP32E, F8A1, ABCB10, RPS16, LMBRD1, DSTN, SSBP4, IDH2,
GAS5, MID1IP1, NSD2, UBE3B, LNX1, NOP14-AS1, TAGLN, ANKRD11, STX7, TRIB3, CS, NR3C1, RFX2, CPT2, DUSP1, MIPOL1, PDCD6, SMCHD1, HMGCS1, TMEM260, PDE4A, HMGB1, MT1H, SH3YL1, TMLHE,
FAM107B, NUDT6, ZNF281, SAMD4A, SLC1A4, XK, HOXB4, GPALPP1, STXBP4, DEPDC4, SNRPD3, TMC4, DONSON, S100A4, CEP72, TMED5, CYB561D2, WSB2, SERPINE2, SFXN3, PIK3R1, ANKRD46, RPL22, SNAI2, PPARG,
ACAD8, ANKRD6, TIMM9, MTCP1, SQLE, TBC1D24, SARM1, KLF15, CTPS1, MACO1, FYTTD1, SLC2A3, RAP2C, VPS13C, PSMC3, ZNF613, EN1, MAPK12, PIGM, MED31, TLE1, MAEA, PARPBP, ZNF654, FRAS1,
DAP3, SDHB, DNAAF2, COTL1, MTCH2, RBM8A, ZMYM3, TRAPPC2, VCL, LRRC59, GPR37, RPL23, CSE1L, CTSH, DNAJB4, MYCL, PRRX1, CCDC50, GBP1, PPA2, PARP3, MRPL4, AGPAT5, LARS1, HEXIM1,
PDGFRL, EXO1, SSH1, EPHA2, LIPF, GCFC2, FAM110C, ZNRF3, UGDH, RGMA, TMEM158, DMAC2L, CORIN, CHDH, EOLA1, ACTR1A, ATF5, MEOX2, ANXA1, CCDC181, CETN2, ZNRF2, CARF, SAMD14, SNRPA,
LGALS3BP, GPR157, TOP2A, ZNF581, NBN, MDH2, UQCRC1, DNAI4, TULP4, RBL2, SYNJ1, SERPINB1, LRATD2, TMEM17, C6orf89, FGF2, PDE4B, LSM14A, ASAH1, AREG, ITPRID2, RAP2B, PLPP6, BMP7, LIF,
GMNN, DYNLL1, SLC30A1, MTERF4, PRPH, EI24, CRABP1, MICA, MBL2, AGER, LRRCC1, MELK, CDCA7L, PKM, P2RX4, ITGB5, TNIP2, HMGB3, PRDX1, EIF1B, MYL6, LDAF1, IER5, USP53, EBP,
MRPL19, ABHD6, LCORL, EPSTI1, GLIS2, CAPN3, COX7B, MUSK, MT1X, SPAG5, MRPL16, ID2, PABPC1, ISL1, MYOC, PGD, USP32, VCP, PHF20L1, KLF11, COMMD4, NFX1, SSR4, DNASE1L1, BRD7,
STAT3, CDK2, NDUFS3, YWHAE, MAPKAPK2, SNCA, CXCR4, POLD3, ZNF319, TCP1, NFS1, FYCO1, EPB41L2, CCHCR1, TK1, PPP1R7, ACTG2, PSMB3, RAD51AP1, TMEM52, ULK2, SMOX, PSMA2, MRPL13, POLR2G,
RFC5, FAM50A, SGCG, POLR1D, MCM4, OLFM3, PDE5A, PIGL, GPD2, PSMA1, LINC00472, NDUFAF5, PLA2G4A, LBR, MAGI2, BCLAF3, DDX24, OXCT1, UBE2Q1, SLC60A1, GSTA1, SYNGR2, CPT1B, PRKD1, BCKDHB,
CNNM2, PAM, CD83, NUP205, ADAM23, ZC3H10, C6orf118, GSTP1, ALMS1, PI4K2B, GYG1, CNTNAP3B, MRC1, RPL13, PPHLN1, PGM2, CDCA2, BACE2, TRPS1, CHMP4C, PTGS2, JADE2, MED28, TBC1D1, XRCC5,
RPL12, CD47, LMNA, ZNF655, KNTC1, CFLAR, CKMT1A, FOXC1, MAP7, MLLT11, SCARB1, PRNP, TOM1L1, PTPA, DIDO1, OLFML3, CHRNA5, LMO2, TMEM140, MMRN2, NDUFAF1, COPS8, UBAP2L, LOXL1, RASL11B,
PSMC6, ASCC3, CAMK2D, MXD4, HARS2, DPH6, YBX1, HDAC8, LY6E, CEP78, KIAA0319L, TM4SF1, SRP14, PSMD3, NDUFA12, CYP2E1, SOSTDC1, ALDOC, PITRM1, IPO11, TMEM88, RNASET2, PKIB, NAP1L3, AOPEP,
OSTF1, RNF138, GBE1, DNMT1, NDUFS7, ATP5MC2, DPYSL4, PNMA2, L3MBTL3, PSMD2, TMCC1, NDFIP2, TMEM97, ZNF420, CXXC4, KDELR3, SEC24D, TRPC1, ERRFI1, TMTC4, TPM4, CLPB, EIF2B1, PCNX2, MCM2,
PTPRR, VKORC1L1, MRFAP1L1, SLC22A15, ITPR2, NES, ACO1, ELP3, SLC41A3, PEBP1, BAIAP2L1, LSS, IFT70A, LRRC8C, TAF4B, CAMTA1, DDX17, ANKRD23, GLA, NEO1, SRPX, ABHD2, ROGDI, MICOS10, ATAD2,
CHML, PHC2, CCT6B, GDPD1, TPM3, IL17D, POFUT3, WDR5B, MTFR2, DLAT, ACVR2A, DCN, HOXA7, DTL, CORO1C, MTIF3, SALL1, GATM, COPE, SMARCAL1, DNMT3B, RPS27, PCGF2, JAM2, PPIG,
MSH5, NFKBIA, MCC, CAST, TRPV4, COL1A2, ITPR1, GALNT4, NKX3-1, SPMIP4, PI15, RP2, E2F2, FKBP7, RBM24, RFC2, ZCCHC4, CCDC80, SLC16A6, BACE1, DKC1, RPL26, PFKFB4, FBXL17, CDKN2B,
TIAM1, PELI1, UBL4A, KLHL14, PGAM1, IDNK, ABCA5, APOLD1, ATP6V0D1, NDUFS1, CALML4, RAD54B, ZNF275, DSG2, HERC6, CABLES1, IQCK, H3C10, AJUBA, JUND, MAB21L1, CAT, CRABP2, RNASEH1, EWSR1,
PMS1, G6PD, KIF14, CLTB, NEK2, NDUFA2, SLC4A8, H2BC21, PMP22, CNOT9, FCGR2C, CFAP68, SLC9A9, AURKA, CPEB4, GPATCH11, NT5DC2, ARHGEF10, DYNC1I2, PHF6, ADGRL4, SLC25A11, SESN1, PPP1R15A, RNMT,
EFTUD2, FGF13, CTBP1, DDX51, ZNF92, LDLR, ARHGEF2, ENY2, RAB3IP, MYL9, PDE4D, RHBDD1, ZHX1, EMC1, IL11RA, RACK1, HSD17B7, DPH5, MYBL1, MPHOSPH6, HSDL2, COL3A1, RHOB, LOXL2, ERO1A,
VPS13A, GGA2, CHRM3, SLC2A13, ST3GAL6, CKMT2, HDAC4, FMR1, CCNB1IP1, YY2, TRIM7, PPFIA3, LIMA1, STX5, DHX29, MCM8, SLC39A8, CPAP, POMP, MTMR1, FOLH1, THOC3, ROR1, TES, CALM1,
SLC35B3, TAF9B, TSLP, NDUFS6, PGM1, ZNF12, CKLF, TIGAR, PATJ, GSDME, CCND2, PIK3C3, YPEL5, PKIA, SHTN1, STARD13, PWWP3B, CDH10, C1QBP, PLPP3, CFH, LIPG, ALDH9A1, HUWE1, BOLA2B,
NRIP1, ISYNA1, LSM3, RPS27A, PHF19, APC, ZDHHC2, TAF5L, KLF2, PECAM1, TFAM, EIF2AK4, RINT1, SLC44A2, PIGA, SACS, DMRT3, BTF3L4, AKAP12, LATS2, HS6ST1, METTL4, C1S, PLK4, ZDHHC23,
DHCR7, CACYBP, MKNK2, RPL4, PSMD1, SCN2B, SLC29A3, NOTCH2NLA, CDC25A, USP46, AK1, PTOV1, ASPHD2, ZNF138, TUBB2A, CMAS, IGF2R, EEA1, POP1, HOXC13, WDR76, NDUFC2, ZMYND12, RPL34, RACGAP1,
ANXA3, GM2A, RANBP9, EIF5A, CORO1A, PDLIM7, HTATSF1, PANK2, QPRT, SAP30, CALM3, PCGF5, THOC2, SOD2, VRK1, LUM, DGKQ, FEN1, BCL2L13, ATP11C, APMAP, CCNE2, ALS2, PDGFD, PLOD1,
ADAM15, KRT10, PRR16, IKBKG, GEM, H2AC25, FBP2, DHFR2, CYLD, NDUFV1, NSF, TMEM116, PSMD11, SLC38A4, GABRA5, SLC25A51, CACFD1, ATP6AP1, MRPL28, YRDC, P4HA2, GPAA1, CDC42EP3, BCL3, CENPN,
DNAJC9, MIMS2, USP4, MPP2, UVSSA, FYN, CZIB, DLG3, FKBP1A, THADA, ANLN, HELLS, B2M, RFC4, SINHCAF, C5, ZNF397, INA, CRACD, COL6A3, FBXL4, HOXA10, HPS3, IFIH1, PGK1,
CENPE, HARS1, TRIM68, PPP2R2A, SLC27A2, IAPP, AP4E1, WASHC3, EXOSC6, SRGAP2, MID1, GALNT14, CNIH4, HBEGF, TUFM, OPA1, ANXA7, QRSL1, OSBPL10, RNF128, ZNF264, MCAM, FZD8, ROBO2, PLEKHG1,
WTAP, TNFSF12-TNFSF13, ID4

Study: PMID:19505326
Link: http://genesigdb.org/genesigdb/signaturedetail.jsp?signatureId=19505326-SuppTable3
